autosomal recessive nonsyndromic deafness 119
Homo sapiens, Alliance of Genome Resources disease annotations

An autosomal recessive nonsyndromic deafness characterized by mild to profound sensorineural hearing loss that has material basis in compound heterozygous mutation in the AFG2B gene on chromosome 15q21.

Identifier: DOID:0070673
Synonyms: autosomal recessive deafness 119; DFNB119; HEARING LOSS, AUTOSOMAL RECESSIVE 119
Parent terms: is a autosomal recessive nonsyndromic deafness
Evidence codes: IAGP association of genotype and phenotype

Associated genes (1):
- AFG2B (AAA ATPase AFG2B): implicated, IAGP
